# apoplexy; brain ischemia; stroke

Organism: Homo sapiens
Source: Harmonizome dataset GAD Gene-Disease Associations
Set type: disease
Association: gene-disease associations curated from genetic association studies
Measurement: genetic association by data aggregation from genome-wide association and other genetic association studies

disease cluster belonging to disease group unknown (Genetic Association Database)

Genes (52):
PON1 FOLH1 F2 IL1RN MASP2 IL1B F5 TNF WNK1 SHMT1 ALOX5AP TYMS CRYBG1 CBS MTRR UGT1A1 BHMT2 PDE4D ROPN1 ABCA1 TCN2 ENOSF1 MLXIPL CYP4F2 MTHFR
NINJ2 NNMT CETP XRCC1 MBL2 LTA IMPA2 ESR1 FCGR2A GNB3 VEGFA ACE GALNT2 IL4 MTR SELE NPY AHCY CD40 SLC19A1 NOS3 APOE MTHFD1 BHMT PON2
IL6 KALRN
